microRNA set: negative regulation of glucose transmembrane transport
Species: Homo sapiens
Database: miEAA, miRPathDB GO Biological process mature

microRNAs (1):
hsa-miR-184
